Heart Failure, Systolic
Homo sapiens, DisGeNET, all sources

UMLS: C1135191
Class: Disease or Syndrome

Score below 0.1, mostly text-mined (49):
ACE, AGT, REN, CRP, IL1B, MMP2, ADM, AVP, CYP2D6, IL1A, LGALS3, MME, NOS3, TNF, ACE2, ADRB1, GRK2, AR, CAD, CD36, CMA1, CYP19A1, EGF, ERN1, ESR1,
FBLN1, FOS, GRK5, NR3C2, NPY, PTGS2, SELENOP, SHBG, TIMP1, TNFRSF1A, TTR, UCN, VDR, PDE5A, SELENBP1, TAB2, HSPB7, GAL, CCHCR1, JPH2, PPP1R2C, COPD, NPSR1, SFTPA1
